# proline:sodium symporter activity

Organism: Gallus gallus
Source: Gene Ontology annotations
Aspect: molecular function
Evidence codes: IBA biological aspect of ancestor; IEA electronic annotation; ISS sequence or structural similarity

Enables the transfer of a solute or solutes from one side of a membrane to the other according to the reaction: proline(out) + Na+(out) = proline(in) + Na+(in).

Genes annotated directly (3):
- SLC38A2 (solute carrier family 38 member 2): enables, ISS
- SLC6A15 (solute carrier family 6 member 15): enables, IBA; IEA
- SLC6A20 (solute carrier family 6 member 20): enables, IEA

Identifier: GO:0005298
Synonyms: sodium/proline symporter activity
Parent terms: is a amino acid:sodium symporter activity; is a organic acid:sodium symporter activity; is a carboxylic acid transmembrane transporter activity
